Organism: Homo sapiens
Source: GenCC gene-disease validity submissions

Genes (1):
- HMOX1 (heme oxygenase 1): limited (unknown, Labcorp Genetics (formerly Invitae)) PMID:10631150 PMID:16882737

Disease: chronic obstructive pulmonary disease
Identifier: MONDO:0005002
